Organism: Homo sapiens
Source: miRecords validated targets

Validated targets (1):
- TLR2 (toll like receptor 2): PMID 19509287

microRNA: hsa-miR-105
